Compound: gemfibrozil
Species: Homo sapiens
Database: DSigDB
Evidence: approved drug, PubChem bioassay activity

Targets (13):
- AHR (aryl hydrocarbon receptor): Potency 48.9036 uM
- CYP1A2 (cytochrome P450 family 1 subfamily A member 2)
- CYP2C9 (cytochrome P450 family 2 subfamily C member 9): Potency 6.3096 uM; IC50 9.6 uM
- NR1H2 (nuclear receptor subfamily 1 group H member 2)
- NR2F1 (nuclear receptor subfamily 2 group F member 1)
- NR5A1 (nuclear receptor subfamily 5 group A member 1)
- NR5A2 (nuclear receptor subfamily 5 group A member 2)
- PPARA (peroxisome proliferator activated receptor alpha)
- RARA (retinoic acid receptor alpha)
- RARB (retinoic acid receptor beta)
- RARG (retinoic acid receptor gamma)
- RORA (RAR related orphan receptor A)
- RXRA (retinoid X receptor alpha)
